Organism: Rattus norvegicus
Source: DrugCentral

Targets (6):
- Chrnb4 (cholinergic receptor nicotinic beta 4 subunit): pKi 4.32; ion channel
- Chrnb2 (cholinergic receptor nicotinic beta 2 subunit): pKi 4.74; ion channel
- Slc6a8 (solute carrier family 6 member 8): pKi 4.38; transporter
- Chrna3 (cholinergic receptor nicotinic alpha 3 subunit): pKi 4.43; ion channel
- Chrna2 (cholinergic receptor nicotinic alpha 2 subunit): pKi 4.74; ion channel
- Chrna4 (cholinergic receptor nicotinic alpha 4 subunit): pKi 4.43; ion channel

Compound: choline
